calcitriol BOSS
Homo sapiens, Enrichr library DSigDB

Set type: genes related to a drug: targets, kinase assay hits, perturbation signatures and literature links
Resource: http://tanlab.ucdenver.edu/DSigDB/DSigDBv1.0/

Genes (87):
- ABCA1 (ATP binding cassette subfamily A member 1)
- ACE (angiotensin I converting enzyme)
- ACKR5 (atypical chemokine receptor 5)
- AGT (angiotensinogen)
- AHR (aryl hydrocarbon receptor)
- ALB (albumin)
- ALOX5 (arachidonate 5-lipoxygenase)
- AR (androgen receptor)
- BCL2 (BCL2 apoptosis regulator)
- BEST1 (bestrophin 1)
- BFAR (bifunctional apoptosis regulator)
- BMP2 (bone morphogenetic protein 2)
- BTF3P11 (basic transcription factor 3 pseudogene 11)
- CASP3 (caspase 3)
- CASR (calcium sensing receptor)
- CCL5 (C-C motif chemokine ligand 5)
- CCNDBP1 (cyclin D1 binding protein 1)
- CD4 (CD4 molecule)
- CDH2 (cadherin 2)
- CDT1 (chromatin licensing and DNA replication factor 1)
- CEACAM1 (CEA cell adhesion molecule 1)
- CFDP1 (chromatin remodeling protein CFDP1)
- COX8C (cytochrome c oxidase subunit 8C)
- CSF1 (colony stimulating factor 1)
- CXXC1 (CXXC finger protein 1)
- CYGB (cytoglobin)
- CYP24A1 (cytochrome P450 family 24 subfamily A member 1)
- CYP2C8 (cytochrome P450 family 2 subfamily C member 8)
- CYP2R1 (cytochrome P450 family 2 subfamily R member 1)
- DAND5 (DAN domain BMP antagonist family member 5)
- DDR2 (discoidin domain receptor tyrosine kinase 2)
- DIANPH
- DRD3 (dopamine receptor D3)
- EGFR (epidermal growth factor receptor)
- EPHB2 (EPH receptor B2)
- ESR1 (estrogen receptor 1)
- FGF23 (fibroblast growth factor 23)
- FN1 (fibronectin 1)
- FOXP3 (forkhead box P3)
- GINS1 (GINS complex subunit 1)
- GLI2 (GLI family zinc finger 2)
- GMNN (geminin DNA replication inhibitor)
- HLP (hyperkeratosis lenticularis perstans)
- HSD17B4 (hydroxysteroid 17-beta dehydrogenase 4)
- HSP90AA1 (heat shock protein 90 alpha family class A member 1)
- IGF1 (insulin like growth factor 1)
- IGFBP1 (insulin like growth factor binding protein 1)
- IL10 (interleukin 10)
- IL27 (interleukin 27)
- IL2RA (interleukin 2 receptor subunit alpha)
- IL4 (interleukin 4)
- IL6 (interleukin 6)
- INS (insulin)
- IRF6 (interferon regulatory factor 6)
- JAK2 (Janus kinase 2)
- KCNQ1 (potassium voltage-gated channel subfamily Q member 1)
- KL (klotho)
- MAPK3 (mitogen-activated protein kinase 3)
- MMP2 (matrix metallopeptidase 2)
- MRS2 (magnesium transporter MRS2)
- MTR (5-methyltetrahydrofolate-homocysteine methyltransferase)
- NDUFA2 (NADH:ubiquinone oxidoreductase subunit A2)
- NELFCD (negative elongation factor complex member C/D)
- NFKB2 (nuclear factor kappa B subunit 2)
- NLRP3 (NLR family pyrin domain containing 3)
- NOD1 (nucleotide binding oligomerization domain containing 1)
- NSG1 (neuronal vesicle trafficking associated 1)
- OPTN (optineurin)
- PAX3 (paired box 3)
- PGD (phosphogluconate dehydrogenase)
- PHEX (phosphate regulating endopeptidase X-linked)
- PLCB4 (phospholipase C beta 4)
- PNPLA3 (patatin like domain 3, 1-acylglycerol-3-phosphate O-acyltransferase)
- POLD4 (DNA polymerase delta 4, accessory subunit)
- PTH (parathyroid hormone)
- RAPGEF5 (Rap guanine nucleotide exchange factor 5)
- RNASEH2A (ribonuclease H2 subunit A)
- RUNX2 (RUNX family transcription factor 2)
- SERPINA6 (serpin family A member 6)
- SLC25A20 (solute carrier family 25 member 20)
- TAOK1 (TAO kinase 1)
- TCP1 (t-complex 1)
- TDP1 (tyrosyl-DNA phosphodiesterase 1)
- TNF (tumor necrosis factor)
- TNFSF11 (TNF superfamily member 11)
- TRPV6 (transient receptor potential cation channel subfamily V member 6)
- VDR (vitamin D receptor)
